# 15172037-Table1

Organism: Homo sapiens
Source: Harmonizome dataset GeneSigDB Published Gene Signatures
Set type: PubMedID
Association: gene-PubMedID associations by PubMedID of publication reporting gene signature
Measurement: association by data aggregation

Genes (42):
AGPAT4, ARHGEF28, ATP1B1, CLU, DDX17, ERP29, F3, FABP3, FOXA2, FXYD3, GAA, GATA4, GPRC5C, H2AC13, HEY1, HS3ST1, IFI30, KIT, KRT18, LAMA1, LPAR3, MTARC2, NEU1, PEG3, PLAT,
PLOD2, PTH1R, RAMP2, RCN2, RCN3, RNPEPL1, SEC11A, SERPING1, SERPINH1, SGCE, SHROOM3, SLC39A8, SLC45A3, SOX17, SPARC, SRGN, WFDC1

Study: PMID:15172037
Link: http://genesigdb.org/genesigdb/signaturedetail.jsp?signatureId=15172037-Table1
